Organism: Homo sapiens
Source: LncTarD

Positively regulated targets (1):
- PRKX (protein kinase cAMP-dependent X-linked catalytic subunit): Ovarian cancer, ceRNA(miR-744-5p), WNT/beta-catenin signaling pathway(+);cell proliferation(+);cell migration(+);cell invasion(+);cell growth(+); PMID 34791059

Regulator (lncRNA or gene): NRSN2-AS1 (NRSN2 antisense RNA 1)
